cell death (GO:0008219)
Rattus norvegicus, miEAA, GO Annotations indirect mature

microRNAs (6):
- rno-miR-145-5p
- rno-miR-200a-3p
- rno-miR-221-3p
- rno-miR-222-3p
- rno-miR-29a-3p
- rno-miR-9a-5p
